# alpha-N-acetylglucosaminidase activity

Organism: Rattus norvegicus
Source: Gene Ontology annotations
Aspect: molecular function
Evidence codes: IBA biological aspect of ancestor; IEA electronic annotation; ISO sequence orthology

Catalysis of the hydrolysis of terminal non-reducing N-acetyl-D-glucosamine residues in N-acetyl-alpha-D-glucosaminides.

Genes annotated directly (1):
- Naglu (N-acetyl-alpha-glucosaminidase): enables, IEA; IBA; ISO

Identifier: GO:0004561
Parent terms: is a hexosaminidase activity
